microRNA set: positive regulation of fat cell differentiation (GO:0045600)
Species: Homo sapiens
Database: miEAA, GO Annotations mature

microRNAs (4):
hsa-miR-106a-5p, hsa-miR-29b-3p, hsa-miR-21-5p, hsa-miR-17-5p
